# nuclear protein quality control by the ubiquitin-proteasome system

Organism: Schizosaccharomyces pombe
Source: Gene Ontology annotations
Aspect: biological process
Evidence codes: IBA biological aspect of ancestor; IEA electronic annotation; IMP mutant phenotype

A protein quality control pathway that results in the breakdown of misfolded, damaged or unassembled proteins via a mechanism in which the proteins are ubiquitinated, and then targeted to nuclear proteasomes for degradation.

Genes annotated directly (3):
- cut8 (nuclear proteasome tethering factor Cut8): involved in, IEA; IBA
- bag102 (BAG family molecular chaperone regulator Bag102): involved in, IMP PMID:24497846
- cdc48 (AAA family ATPase CDC48): involved in, IEA

Further genes annotated to more specific terms (3):
- ubc7 (ubiquitin-conjugating enzyme Ubc7)
- doa10 (ubiquitin ligase Doa10)
- ubc6 (ubiquitin conjugating enzyme Ubc6)

Identifier: GO:0071630
Synonyms: nucleus-associated proteasomal ubiquitin-dependent protein breakdown; nucleus-associated proteasomal ubiquitin-dependent protein catabolism; nucleus-associated proteasomal ubiquitin-dependent protein degradation; ubiquitin-dependent catabolism of misfolded proteins by nucleus-associated proteasome
Parent terms: is a protein quality control for misfolded or incompletely synthesized proteins; is a proteasome-mediated ubiquitin-dependent protein catabolic process; part of cellular response to misfolded protein
Child terms with annotated genes: inner nuclear membrane-associated protein degradation pathway (4)
